Organism: Homo sapiens
Source: miEAA, GO Annotations indirect mature

microRNAs (43):
hsa-miR-1-3p, hsa-miR-106a-3p, hsa-miR-122-3p, hsa-miR-125b-5p, hsa-miR-1281, hsa-miR-1297, hsa-miR-134-5p, hsa-miR-16-5p, hsa-miR-197-3p, hsa-miR-1976, hsa-miR-208a-5p, hsa-miR-208b-5p, hsa-miR-214-3p, hsa-miR-26a-5p, hsa-miR-26b-5p, hsa-miR-3118, hsa-miR-3121-5p, hsa-miR-3136-5p, hsa-miR-3167, hsa-miR-324-5p, hsa-miR-331-3p, hsa-miR-335-3p, hsa-miR-4279, hsa-miR-4439, hsa-miR-4465,
hsa-miR-4485-5p, hsa-miR-450b-5p, hsa-miR-4513, hsa-miR-4705, hsa-miR-4719, hsa-miR-4722-3p, hsa-miR-498-5p, hsa-miR-5003-3p, hsa-miR-6513-3p, hsa-miR-6516-3p, hsa-miR-6727-3p, hsa-miR-6747-3p, hsa-miR-6778-3p, hsa-miR-6782-3p, hsa-miR-6855-3p, hsa-miR-6857-3p, hsa-miR-744-5p, hsa-miR-876-5p

microRNA set: coated vesicle (GO:0030135)
